# Crimean-Congo hemorrhagic fever virus full_polyprotein 1..3945 (gene: RdRp)

Organism: Homo sapiens
Source: Enrichr library Virus-Host PPI P-HIPSTer 2020
Set type: human proteins that interact, or are predicted to interact, with a virus or viral protein
Resource: http://phipster.org/

Genes (146):
PTPN13 TBCEL NEDD8 RBCK1 NSFL1C UBTD1 PLXNB2 PTPN21 ARAF NBR1 USP11 UBTD2 YWHAG SUMO2 FRMPD3 UBXN8 SHANK1 SNX17 UBXN6 EPB41L5 SNX27 YOD1 FAF2 SF3A1 UBL7
OASL GGNBP1 DVL2 FRMD1 TMUB1 FRMD4A GRB2 SRPK2 NF2 BRCA1 UBD IKBKB MYLIP EPB41L2 NUB1 COBL EPB41L1 EPB41 IKBKE HERPUD2 USP32 FAF1 PTPN14 NPLOC4 PIK3CA
FARP2 NFATC2IP UBQLN3 FRMD5 EP300 UBXN11 SQSTM1 DDI1 RAPH1 EZR UBQLN2 UBQLN4 USP48 YWHAZ YWHAH MSN UBXN2B YWHAB TRIB3 UBLCP1 RB1CC1 TRIM28 CHUK UBXN7 EPB41L4A
FRMD3 ANKUB1 ANKRD60 VCPIP1 COBLL1 FRMPD4 UBC ESR1 RBBP6 TECR UBQLN1 PTPN3 UBL4A SNX31 JAK1 PTPN4 TBCE UBXN1 BAG6 CSNK2A1 FRMD4B SDE2 TBCB HERPUD1 DDI2
UBXN4 UBA52 TECRL TMUB2 JAK2 RDX USP4 FAU RPS27A UBB ZFAND4 UBXN2A BAG1 SUMO3 FERMT3 MIDN RAD23B ASPSCR1 FBXO7 TUBB UHRF1 PARD6G MYO7B PIK3C2G IQUB
TIAM2 ISG15 FRMPD2 FERMT2 UBL5 RAD23A EPB41L4B FRMD7 UBL4B YWHAE UBFD1 UBQLNL VARS1 FRMD8P1 FRMD8 SUMO1 EPB41L3 TFG TLN2 UHRF2 SHARPIN
